# immune response-regulating signaling pathway

Organism: Macaca mulatta
Source: Gene Ontology annotations
Aspect: biological process
Evidence codes: IEA electronic annotation; ISS sequence or structural similarity

The cascade of processes by which a signal interacts with a receptor, causing a change in the level or activity of a second messenger or other downstream target, and ultimately leading to the activation, perpetuation, or inhibition of an immune response.

Genes annotated directly (2):
- CTSH (cathepsin H): involved in, IEA; ISS
- LAT2 (linker for activation of T cells family member 2): involved in, IEA

Further genes annotated to more specific terms (270):
IFNG, FYB2, FPR2, FGR, DENND1B, KLRC2, NLRP3, LOC723030, RFTN1, MAP3K7, SIVA1, C3, CD300LB, PHB1, CD8A, FCGR1A, FCGR3, CD79A, CD19, FCER1G, ZC3H12A, TLR3, NOD1, CLEC2D, LCP2,
YWHAE, BECN1, CD3D, TICAM1, A0A5F7ZC84, NFATC2, C3AR1, FCER2, RNF31, LAT, LILRA1, PRAM1, SYK, RPS6KA3, NFAM1, MALT1, FYN, LILRA3, CD3E, BTN1A1, NR4A3, TNIP2, IRAK1, PLEKHA1, KIR3DL21,
FFAR2, FCGR2A, LYN, NMI, RC3H1, OAS3, RBCK1, PRKD2, TLR5, IRAK2, CR1, PRKCB, DDX41, CD38, HAVCR2, PDE4B, LOC106996466, LOC696069, IPO5, MBL2, UNC93B1, RNF135, PRKCE, NOS2, TYROBP,
LOC692338, RNF144A, DDX3X, XIAP, FER, CR2, EIF2B1, LILRA5, C5AR2, FPR3, FCHO1, MAPK10, NLRP1, LY96, SCIMP, MAPK9, TIRAP, MYD88, PLCG2, TMIGD3, ZAP70, KLRD1, TRAF3, THEMIS2, BCL2,
KHDRBS1, AKT1, CD3G, RIGI, RELA, VAV3, LAX1, EIF2B4, CD300LF, MS4A1, EP300, MAPKAPK2, BAG6, IKBKB, CD40, CD14, RIPK2, CCDC92, F6S178, GATA3, GPLD1, CLPB, CLEC2A, RNF34, STING1,
FPR1, LCK, NCKAP1L, TLR10, FCER1A, CTLA4, PAK2, CD247, KIR3DL2, LILRAB, IRF5, WNK1, TLR8, MYO1G, NCR1, KLRC1, LRRC19, CD79B, TRIL, MOG, EIF2B5, GP6, BTN3A3, SPPL3, ERMAP,
IRAK4, CD300LD, SLC39A6, A0A1D5RJZ6, MAPKAPK3, BLK, EIF2B2, C5AR1, GRB2, LOC100424418, OAS1, CD274, BTK, VAV1, KIR3DL12, BCAR1, TLR6, LOC695533, NFKB1, UBE2N, CGAS, ITK, PAK1, A0A5F7ZLK6, PHB2,
KLHL6, IRF1, PDGFRA, PTPN22, FYB1, YES1, PAK3, CLEC2B, LACC1, TEC, LILRB3, PTPRC, TIFAB, MAPK8, A0A1D5QFT2, CD33, CHUK, INAVA, MAVS, KIT, SKAP1, KIR2DL4, RAB11FIP2, PYCARD, BTNL8,
BMX, CMTM7, SRC, NLRP6, PIK3AP1, CLEC12B, EIF2B3, TLR4, LOC712405, HHLA2, NXPE3, SH2B2, ICOSLG, CREBBP, TBK1, CLEC7A, VTCN1, NFKBIA, HCK, LIME1, BTLA, LOC100429193, CLEC6A, NR1H4, DHX58,
CD28, PIGR, ALPK1, TLR2, BLNK, A0A5F7ZC60, PLCG1, LOC697527, CD276, VAV2, IRF3, SOS1, TLR7, NCR3, CMKLR1, AP3B1, TLR1, LILRA2, PDE4D, TNIP3, LILRB1, RGCC, RC3H2, TRAF6, TRAF3IP3,
LOC695256, TNFRSF21, GPR33, THEMIS, IRF2, TICAM2, BCL10, ECSIT, TIFA, FCAR, CD4, NOD2, CLEC4E, THY1, KIR3DL0, LBP, IRF7, TLR9, A0A5F7ZYP2, OTULIN

Identifier: GO:0002764
Synonyms: immune response-regulating signalling pathway
Parent terms: is a signal transduction; is a regulation of immune response
Child terms with annotated genes: immune response-activating signaling pathway (233); immune response-inhibiting signal transduction (26); immune response-regulating cell surface receptor signaling pathway (210)
